Organism: Homo sapiens
Source: DSigDB
Evidence: approved drug, ChEMBL activity

Targets (34):
- ABL1 (ABL proto-oncogene 1, non-receptor tyrosine kinase): Ki 158.49 nM
- AURKB (aurora kinase B): Ki 199.53 nM
- AXL (AXL receptor tyrosine kinase): Ki 158.49 nM
- BLK (BLK proto-oncogene, Src family tyrosine kinase): Ki 794.33 nM
- CAMK2B (calcium/calmodulin dependent protein kinase II beta): Ki 3981.07 nM
- CDK8 (cyclin dependent kinase 8): Ki 79.43 nM
- CSF1R (colony stimulating factor 1 receptor): Ki 158.49 nM
- DYRK3 (dual specificity tyrosine phosphorylation regulated kinase 3): Ki 1995.26 nM
- EPHA2 (EPH receptor A2): Ki 794.33 nM
- FGFR3 (fibroblast growth factor receptor 3): Ki 1258.93 nM
- FLT1 (fms related receptor tyrosine kinase 1): Ki 316.23 nM
- FLT4 (fms related receptor tyrosine kinase 4): Ki 100.0 nM
- GMNN (geminin DNA replication inhibitor): Potency 8414.4 nM
- HIPK2 (homeodomain interacting protein kinase 2): Ki 501.19 nM
- HIPK4 (homeodomain interacting protein kinase 4): Ki 10.0 nM
- IRAK1 (interleukin 1 receptor associated kinase 1): Ki 7943.28 nM
- KDR (kinase insert domain receptor): Ki 39.81 nM
- LIMK1 (LIM domain kinase 1): Ki 630.96 nM
- LYN (LYN proto-oncogene, Src family tyrosine kinase): Ki 398.11 nM
- MAP3K20 (mitogen-activated protein kinase kinase kinase 20): Ki 15.85 nM
- MAP4K5 (mitogen-activated protein kinase kinase kinase kinase 5): Ki 316.23 nM
- MAPK14 (mitogen-activated protein kinase 14): Ki 15.85 nM
- MKNK2 (MAPK interacting serine/threonine kinase 2): Ki 316.23 nM
- NTRK1 (neurotrophic receptor tyrosine kinase 1): Ki 1584.89 nM
- NTRK2 (neurotrophic receptor tyrosine kinase 2): Ki 630.96 nM
- NTRK3 (neurotrophic receptor tyrosine kinase 3): Ki 398.11 nM
- PDGFRA (platelet derived growth factor receptor alpha): Ki 1000.0 nM
- PDGFRB (platelet derived growth factor receptor beta): Ki 3.98 nM
- PLK4 (polo like kinase 4): Ki 398.11 nM
- PTPN6 (protein tyrosine phosphatase non-receptor type 6)
- RET (ret proto-oncogene): Ki 100.0 nM
- RPS6KB1 (ribosomal protein S6 kinase B1): Ki 398.11 nM
- SLK (STE20 like kinase): Ki 1584.89 nM
- TAOK1 (TAO kinase 1): Ki 398.11 nM

Compound: Sorafenib
